Organism: Aspergillus nidulans FGSC A4
Source: Gene Ontology annotations
Aspect: cellular component
Evidence codes: IBA biological aspect of ancestor; IEA electronic annotation

Genes annotated directly (2):
- ANIA_00083 (TATA-binding protein-associated factor taf30): part of, IBA; IEA
- ANIA_02278 (putative RSC complex subunit (Sth1)): part of, IEA

Genes annotated directly: part of, IBA (4):
- ANIA_02905 (putative ARID/BRIGHT domain protein (SWI1))
- ANIA_10524 (SWIB/MDM2 domain-containing protein)
- arp4
- rscE (putative RSC complex subunit (RSC8))

GO term: SWI/SNF complex
A SWI/SNF-type complex that contains 8 to 14 proteins, including both conserved (core) and nonconserved components; contains the ATPase product of the yeast SNF2 or mammalian SMARCA4/BAF190A/BRG1 gene, or an ortholog thereof.
Identifier: GO:0016514
Synonyms: SWI-SNF complex
Parent terms: is a SWI/SNF superfamily-type complex
